Organism: Homo sapiens
Source: Enrichr
Each entry lists gene sets mined from supplementary tables of open-access papers.

PMC10331759-jgo-14-03-1307-supplementary.pdf-1-ZNF350 ZNF350: ZNF711, ZNF687, ZNF541, ZNF385A, ZNF512B, ZNF804B, ZSWIM8, ZNF414
PMC10330983-ab-22-0432-Supplementary-Table-9.pdf-220-ZFAT ZFAT: ZMPSTE24, ZNF469, ZRANB1, ZNF322, ZMAT4, ZFYVE28, ZNF292, ZFAT
PMC3488578-1471-2407-12-235-S5.pdf-23-ZNF184 ZNF184: ZNF35, ZSCAN26, ZNF445, ZKSCAN8
PMC4196521-NEG-28-053-s1.pdf-36-ZNF148 ZNF148: ZNF557, ZNF558, ZNF219, ZNF467, ZNF483, ZNF207
PMC10298087-ijms-24-09830.pdf-0-ZNF33B ZNF33B: ZNF880, ZNF688, ZNF354B, ZNF697, ZNF512
PMC10298087-ijms-24-09830.pdf-2-ZNF33B ZNF33B: ZNF880, ZNF688, ZNF354B, ZNF697, ZNF512
PMC9644071-DataSheet2.DOCX-42-ZKSCAN4 ZKSCAN4: ZNF638, MPHOSPH10, ZKSCAN3, ZKSCAN4, MCEE, NAGK, DYSF, ZKSCAN8
PMC9005964-DataSheet 1.xlsx-Sheet1-STAT5B STAT5B: NR4A1, ATG5, EIF4EBP1, HIF1A, PRKCG, CITED2, HBEGF, SLC3A2
PMC6923575-NIHMS1531599-supplement-Table.xlsx-S5-MYC SV MYC: TXNDC5, FOXO3, XBP1, TENT5C, CSMD3, FBXW7, EDNRB, NSMCE2
PMC6491424-41598 2019 Article 43248.nxml--LPS Vs Control IRF6: REPIN1, PAX4, ELK1, FOXF2, SP1, FOXO4, MAZ, LEF1

Collection: Rummagene transcription factors
